microRNA set: Gm20319
Species: Mus musculus
Database: miEAA, NPInter mature

microRNAs (50):
mmu-miR-493-3p, mmu-miR-503-5p, mmu-miR-7061-3p, mmu-miR-129-2-3p, mmu-miR-876-5p, mmu-miR-877-5p, mmu-miR-28a-5p, mmu-miR-199a-5p, mmu-miR-374c-5p, mmu-miR-7220-3p, mmu-miR-384-3p, mmu-miR-497a-5p, mmu-miR-103-3p, mmu-miR-218-5p, mmu-miR-450a-5p, mmu-miR-1197-3p, mmu-miR-6342, mmu-miR-381-3p, mmu-miR-539-3p, mmu-miR-15a-5p, mmu-miR-322-5p, mmu-miR-323-3p, mmu-miR-760-3p, mmu-miR-16-5p, mmu-miR-1907,
mmu-miR-7670-3p, mmu-miR-15b-5p, mmu-miR-199b-5p, mmu-miR-369-3p, mmu-miR-682, mmu-miR-6370, mmu-miR-296-5p, mmu-miR-7239-3p, mmu-miR-33-5p, mmu-miR-188-5p, mmu-miR-204-5p, mmu-miR-6901-5p, mmu-miR-195a-5p, mmu-miR-6539, mmu-miR-144-3p, mmu-miR-146a-5p, mmu-miR-211-5p, mmu-miR-107-3p, mmu-miR-670-3p, mmu-miR-346-5p, mmu-miR-6419, mmu-miR-6353, mmu-miR-7002-3p, mmu-miR-210-3p, mmu-miR-154-5p
